Organism: Homo sapiens
Source: Harmonizome dataset COMPARTMENTS Text-mining Protein Localization Evidence Scores
Set type: cellular component
Association: protein-cellular component associations from automated text-mining of biomedical literature
Measurement: association by text-mining

Genes (39):
DBH, SLC18A2, ANXA7, DNAH8, ATP6V0E1, ATP8A1, CPE, PCSK2, CALM3, CALM2, CALM1, ATP12A, ANXA4, ATP4A, ANXA6, RAB3A, ANXA1, PENK, RAB3C, LPO, TH, ANXA2, CHGA, PCSK1, BOC,
RAB3B, ATP6AP1, RPH3A, CPA6, MGAM, RAB3D, CPB1, RCVRN, DNAJC5, HAND2, SRI, SNORA29, NAPA, MMD

Gene set: chromaffin granule membrane
The lipid bilayer surrounding a chromaffin granule, a specialized secretory vesicle found in the cells of adrenal glands and various other organs, which is concerned with the synthesis, storage, metabolism, and secretion of epinephrine and norepinephrine. (Gene Ontology, GO_0042584)
